cartilage disease
Mus musculus, Rat Genome Database disease ontology annotations

A connective tissue disease that is located in cartilage.

Identifier: DOID:1222
Synonyms: cartilage diseases; cartilage disorder; chondropathy
Parent terms: is a musculoskeletal system disease; is a connective tissue disease
Child terms with annotated genes: autosomal recessive cutis laxa type IC (1); laryngomalacia (69); Tietze's syndrome (1); osteochondrodysplasia (375); articular cartilage disease (2); Keutel Syndrome (1); Tracheobronchomalacia (25); Pectus Carinatum (86); Osteochondritis (1)
Further genes annotated only to more specific terms: 500
Evidence codes: IEP expression pattern; ISO sequence orthology

Genes annotated directly (10):
- Bmp4 (bone morphogenetic protein 4): treatment, ISO PMID:16447218
- Col11a2 (collagen, type XI, alpha 2): ISO from CTD PMID:11668593
- Col2a1 (collagen, type II, alpha 1): ISO from CTD PMID:27028940
- Edn1 (endothelin 1): ISO from CTD PMID:20707411
- Fgf14 (fibroblast growth factor 14): ISO from CTD PMID:11241832
- Gata2 (GATA binding protein 2): ISO from CTD PMID:20707411
- Mettl3 (methyltransferase 3, N6-adenosine-methyltransferase complex catalytic subunit): ISO from CTD PMID:40919662
- Mmp3 (matrix metallopeptidase 3): ISO PMID:20153826
- Mt2 (metallothionein 2): IEP PMID:17606507
- Nppc (natriuretic peptide type C): ISO from CTD PMID:17676597
